Transcription factor: ZNF197 (zinc finger protein 197)
Species: Homo sapiens
Database: ChEA3 tissue library, innate immunity
Content: genes co-expressed with the factor in samples of this tissue

Co-expressed genes (300):
NEXMIF ELAPOR2 MYT1 ASTN1 FGD1 FOXK1 SLC30A9 DACH2 SCN1A ABLIM1 PCDHB14 BCL11B TP53BP1 NEK1 RALGPS1 TPR SFT2D3 TMEM231 ZNF385D TLCD5 CEP290 GPR12 DZIP3 SCAPER GRM3
NONO UBE3A FZD3 IPO9 TEKT2 LSM14A HLTF ZNF418 ZNF770 NUCKS1 ZKSCAN1 NSD3 OGA CNTNAP3B MATR3 RNF157 USP47 CLASP2 RFTN2 KIF3A ZNF608 RALGPS2 ATAD1 MMP24 ELAVL2
DENND5B NAPB ST6GAL2 SEPTIN7 LRRC49 ARK2C SNX32 SMARCC2 FBXO45 CEP97 FAT3 DHX40 ATRX FNBP1L PHF14 CLASP1 CASC3 RP11-382A20.3 PLEKHA8 ARHGAP35 NFYB PPM1B ARHGEF9 ZNF292 RSBN1
PNMA8A DDX6 SYT1 SGCB TTC3 FBXO21 ST8SIA1 SETBP1 PTPN11 MYT1L ABI2 ZNF334 HNRNPDL BOD1L1 HACE1 PRKCI MSL1 SUDS3 TCAF1 FER AP3B2 AUTS2 PLXNB1 KCTD3 USP22
NAP1L1 NKAPD1 CBX1 PCMTD2 TSPAN6 HP1BP3 MAP9 RP11-722G7.1 HMGN1 CLCN3 ZC3H13 ZNF606 TMTC4 RIMS1 KIAA1549 ZEB1 PREX2 KIAA0408 ARL10 ARMCX4 SCRN1 NRXN1 ZNF181 ZNF532 TOP2B
RCN2 B3GALNT1 FRRS1L PAK3 BEX2 ROBO1 LRRN3 KIF21A AP2B1 ZFP90 PRPF40B CHD7 ZFHX4 FTO HTATSF1 SPTBN1 CBX5 GRIA3 RFX3 RUFY3 TTLL7 MYH10 CASTOR3P PNMA2 SCN3B
CASK SCRN3 PRRC2B RIMKLB RBFOX2 PFN2 GOLGA2P10 SHROOM3 CTNND2 CASD1 ZIC1 KIF5C WNK3 GPM6B MAPK10 SOX4 NR2F2 ADGRB3 ZNF354C NADK2 MTX3 SOBP MAP2 HNRNPU DENND2A
SOX11 SEMA6A DACH1 ANK2 PIP4K2B CTNNA2 ZNF776 TMEM178B KLHL23 SOCS7 PGAP1 MYEF2 GPRASP1 ZFYVE9 DZIP1 MAP6 RUNX1T1 CACNG8 PPP2R5E PAX3 CDH2 SMC3 ADGRL3 MAP1B NUDT3
SCD5 WASF3 RP3-403A15.5 MAGI3 NF1 MCC MAGI1 RSF1 NREP FEZ1 PPFIA2 TUBB2B ZNF536 ABAT NMNAT2 CNTN4 SCG3 NEO1 FBXO11 NCKAP1 KLHL35 CNTNAP2 STOX2 DCLK1 KIAA1549L
FAM171A1 FGF11 STMN3 PDE1C PEG3 XKR4 LSM11 PCDHB2 AKAP9 DYNC1LI2 SRGAP3 VANGL2 POU3F3 EPHA7 SMARCA1 PTPRG CHL1 ASAP3 CNTN1 ZFTA DCX CEP250 RAB3C POU3F2 PTPRD
PPP1R3C TRIM2 PIK3R3 ATCAY AFDN CDO1 TRIM37 DCLK2 ZNF260 ADGRL2 CECR2 OBI1 SNAP91 RCOR2 NFIA EGLN1 SLC25A4 SOX9 CXADR RGMB KIF5A NPAS3 HABP4 GRIA1 SOX1
MPDZ ST8SIA2 CD24 YES1 TMEM35A GRIA4 NOVA1 ZNF711 CPLX2 RFX4 CACNA2D1 PGAP4 IRX2 SDK1 NAP1L3 NUDT11 CFDP1 PAM FOXP2 DPP10 ARHGAP21 MBOAT2 DDAH1 TSPAN5 PSIP1
